GO term: midbrain-hindbrain boundary morphogenesis
Species: Gallus gallus
Database: Gene Ontology annotations
Description: The process in which the anatomical structure of the midbrain-hindbrain boundary is generated and organized. The midbrain-hindbrain domain of the embryonic brain is comprised of the mesencephalic vesicle and the first rhombencephalic vesicle at early somitogenesis stages. An organizing center at the boundary patterns the midbrain and hindbrain primordia of the neural plate.
Identifier: GO:0021555
Synonyms: isthmus morphogenesis; MHB morphogenesis
Parent terms: is a embryonic morphogenesis; part of midbrain-hindbrain boundary development
Aspect: biological process
Evidence codes: IEA electronic annotation

Genes annotated directly (1):
- KDM2B (lysine demethylase 2B): involved in, IEA
